Organism: Mus musculus
Source: Alliance of Genome Resources disease annotations
Evidence codes: IEA electronic annotation

Associated genes (1):
- Ndufa9 (NADH:ubiquinone oxidoreductase subunit A9): implicated via orthology, IEA based on NDUFA9 (Hsa)

Disease: nuclear type mitochondrial complex I deficiency 26
A nuclear type mitochondrial complex I deficiency that has material basis in homozygous or compound heterozygous mutation in the NDUFA9 gene on chromosome 12p13.32.
Identifier: DOID:0112086
Synonyms: MC1DN26
Parent terms: is a autosomal recessive disease; is a nuclear type mitochondrial complex I deficiency
